# XPodNet - protein-protein interactions in the podocyte expanded by STRING(Mus musculus)

Organism: Mus musculus (genes given as human orthologs)
Source: Harmonizome dataset WikiPathways Pathways 2014
Set type: pathway

Genes (806):
ABCC3, ABL1, ACP1, ACTB, ACTL6B, ACTN2, ACTN4, ACTR2, ACTR3, ACVR2B, ACVRL1, ADAM10, ADAM12, ADCY1, ADCYAP1R1, ADD2, ADIPOR1, ADRB1, AGRN, AGTR1, AGTRAP, AJUBA, AKT1, AKT3, ANGPT1,
ANGPTL2, ANGPTL3, ANGPTL4, ANXA2, AP2A2, APBA1, APBB1IP, APC, APH1A, APH1B, APPL2, ARF6, ARHGAP24, ARHGAP32, ARHGAP33, ARHGAP35, ARHGDIA, ARHGEF7, ARNT, ARNT2, ARPC1A, ARPC1B, ARPC2, ARPC3, ARPC4,
ARPC5, ARPC5L, ARRB1, ARRB2, ATG10, ATG12, ATG5, ATG7, ATP6V0A1, ATP9A, AXIN1, BAD, BAG1, BAHD1, BAIAP2, BAX, BBC3, BCAM, BCAR1, BCL2, BCL2L1, BCL2L11, BCL2L2, BHLHE40, BID,
BIK, BIRC5, BLK, BLNK, BMAL1, BMP4, BMP6, BMP7, BMPR1A, BMPR1B, BMPR2, BRAF, BRD7, BTLA, CACNG4, CACNG5, CALB2, CAMK2A, CAMK2B, CAMK2D, CAMK2G, CAPZA1, CAPZA2, CAPZB, CARF,
CARM1, CASK, CASP3, CASP8, CAV1, CBL, CCN1, CCN2, CCNA2, CCND1, CCND2, CCND3, CCNE1, CCNG1, CCNG2, CCNI, CD151, CD19, CD22, CD247, CD28, CD2AP, CD3E, CD47, CD5,
CDC25B, CDC42EP1, CDC42EP4, CDC42EP5, CDH1, CDH2, CDH22, CDH3, CDH4, CDH5, CDH7, CDK17, CDK4, CDK5, CDK5R1, CDK6, CDK9, CDKN1A, CDKN1B, CDKN2A, CEBPA, CFH, CFL1, CGN, CHD1L,
CHN2, CLDN1, CLDN2, CLDN3, CLDN4, CLDN5, CLDN6, CLDN7, CLDN8, CLIC5, CLNK, CLOCK, CMIP, CNTN2, CNTNAP1, COL18A1, COL4A3, COL4A4, COL4A5, COQ6, CRB2, CRIM1, CRK, CRKL, CRTAM,
CSF1, CSF1R, CSK, CSNK2A1, CTBP1, CTLA4, CTNNA1, CTNNA2, CTNNA3, CTNNB1, CTNNBIP1, CTNND1, CTSV, CTTN, CUL2, CXADR, CXCL10, CXCL12, CXCL16, CXXC5, CYFIP1, CYP26A1, DAG1, DBN1, DDN,
DDR1, DIABLO, DIAPH1, DICER1, DLK1, DLL1, DLL4, DNM1, DNM2, DNM3, DOCK4, DOK1, DOK2, DRP2, DSC1, DSG1, DVL1, DVL2, DVL3, E2F1, E2F3, EDNRA, EFNB1, EFNB2, EFNB3,
EFS, EGLN2, EGLN3, EIF4ENIF1, ELOC, ENAH, ENG, ENKUR, EP300, EPAS1, EPB41L5, EPHA2, EPHA4, EPHA6, EPHB2, EPHB6, EPOR, EPS8, ERBB4, ESRRB, EXT1, EZR, F11R, F3, FADD,
FAS, FAT1, FBLN2, FBXW7, FCGRT, FFAR4, FGD1, FHL2, FHL3, FKBPL, FKTN, FLII, FLT1, FN1, FOS, FOXA2, FOXC2, FRAS1, FRS2, FRS3, FYB1, FYN, GAB1, GAB2, GAB3,
GABRA4, GABRB2, GABRG2, GADD45G, GATA4, GIGYF1, GIMAP1-GIMAP5, GIPC1, GIT1, GJA1, GJB6, GMCL1, GNE, GRB10, GRB2, GRB7, GRIA2, GRID2, GRIN1, GRIN2A, GRIN2B, GRIP1, GSK3B, HAND1, HAND2,
HCLS1, HDAC2, HERPUD1, HES6, HEY1, HGS, HIF1A, HIF1AN, HK1, HOMER3, HOXD1, HRAS, HSP90AA1, HSP90AB1, HSPA8, HSPG2, HTRA1, HTT, ICAM2, ICAM5, ID2, IGF1, IGF1R, IGFBP2, IGFBP3,
IGFBP7, IGSF5, IL7R, ILK, INF2, ING4, INPP5D, INPPL1, INSR, INVS, IQGAP1, IRS1, IRS2, ISL1, ITGA1, ITGA2, ITGA3, ITGA5, ITGA6, ITGA7, ITGA8, ITGAV, ITGAX, ITGB1, ITGB3,
ITGB4, ITGB5, ITSN1, JAK2, JAM3, JAML, JUP, KANK2, KAT2A, KAT2B, KCNA2, KCNMA1, KCNMB1, KCP, KDR, KHDRBS1, KHDRBS3, KIF17, KIF26A, KIF2A, KIF3B, KIF5A, KIFAP3, KIRREL1, KIRREL2,
KIRREL3, KL, KLC1, KLC2, KRT7, KRT8, L1CAM, LAMA1, LAMA2, LAMA5, LAMB1, LAMB2, LAMC1, LAMC2, LAMC3, LASP1, LCK, LCP2, LDB1, LDB3, LEF1, LEPR, LGALS1, LHX3, LIMS1,
LIMS2, LIN7A, LMX1B, LNX1, LRP1B, LRP4, LRRC7, LRRK2, LTBP1, LTBP3, LYN, MAFB, MAGI1, MAGI2, MAP1A, MAP1LC3A, MAP2, MAP2K1, MAP2K2, MAP2K5, MAP2K7, MAP3K5, MAP4K1, MAP4K4, MAPK1,
MAPK3, MAPK8, MAPK8IP2, MAPK8IP3, MAPK9, MAPKAP1, MAPT, MATR3, MC1R, MCF2L, MCM7, MDM2, MDM4, MED25, MED28, MEF2A, MET, MICALL2, MLPH, MPDZ, MPZ, MRAS, MTOR, MTPN, MYBL2,
MYCN, MYH10, MYH9, MYO1C, MYO1E, MYOC, MYOZ1, MYOZ2, NCK1, NCK2, NCKIPSD, NCOA1, NCSTN, NDN, NECTIN1, NECTIN3, NEDD4L, NEDD9, NEO1, NET1, NF2, NFATC3, NFATC4, NGF, NHERF2,
NID1, NID2, NKD1, NKD2, NMRK2, NOS1, NOTCH1, NOTCH2, NOTCH3, NOTCH4, NPHP1, NPHS1, NPHS2, NPR1, NR2F2, NR4A3, NRIP1, NRIP3, NRN1, NRP1, NRP2, NRXN1, NSD1, NT5E, NTRK2,
NTRK3, OCLN, OGA, OLFM1, OLIG1, OLIG2, P4HA1, PAK1, PAK2, PAK3, PALLD, PARD3, PARD6A, PARD6B, PARVA, PATJ, PAWR, PAX2, PAX6, PAX8, PCNA, PDCD6, PDCD6IP, PDE3A, PDGFRB,
PDPN, PDSS2, PECAM1, PEX19, PFN1, PFN2, PFN3, PGM5, PICK1, PIK3C2A, PIK3CA, PIK3CB, PIK3CD, PIK3CG, PIK3R1, PIK3R2, PIK3R3, PIK3R5, PIK3R6, PIP5K1C, PITX2, PKD1, PKD2, PKNOX1, PKP4,
PLA2R1, PLAU, PLAUR, PLCE1, PLCG1, PLCG2, PLEC, PLEKHH2, PLXNA1, POLR2B, PORCN, PPARA, PPP1CA, PPP2CA, PPP2R1A, PPP3CA, PRKACA, PRKACB, PRKAR2A, PRKCA, PRKCD, PRKCE, PRKCI, PRKCZ, PRKX,
PRMT1, PRNP, PROP1, PRPF40A, PSEN1, PSEN2, PSENEN, PSMD7, PTEN, PTGER4, PTGS2, PTK2, PTK2B, PTPN11, PTPN12, PTPN13, PTPN6, PTPRA, PTPRC, PTPRF, PTPRO, PXN, RAB27A, RAB38, RAB3A,
RAB3B, RAB4A, RAB4B, RAB8A, RAB8B, RABGEF1, RAC1, RACGAP1, RACK1, RAF1, RALGPS1, RAPGEF2, RARA, RARB, RASA1, RAVER1, RBFOX1, RBPJ, RET, RHOA, RIN1, RIPK1, RIPOR1, RNF123, RNF128,
ROBO1, ROBO2, RPH3A, RPS6KA5, RRN3, RSPO2, RTKN, RUFY1, RXRA, SCEL, SCRIB, SDCBP, SDK1, SEMA3A, SEMA3F, SEPTIN2, SFN, SGCA, SGCD, SGCZ, SH2B1, SH2D1A, SH2D4A, SH3BP1, SH3GL1,
SH3GL2, SH3KBP1, SHC1, SHC2, SHCBP1, SIGLEC9, SIRPA, SIRT1, SKAP2, SKP2, SLAMF1, SLC29A4, SLC34A1, SLC43A1, SLC4A1, SLC6A2, SLC6A3, SMAD1, SMAD2, SMAD3, SMAD4, SMAD6, SMAD7, SMARCA4, SMARCAL1,
SMARCD3, SMURF1, SMURF2, SNAI1, SNTA1, SNTB1, SNTB2, SOCS6, SORBS1, SORBS3, SOS1, SOS2, SP1, SPARC, SPHK2, SPN, SPP1, SPTAN1, SPTBN1, SRC, SRCIN1, STMN1, STRA13, STRAP, STT3B,
STUB1, STXBP5, SULF1, SULT1B1, SUMO1, SV2B, SYK, SYNPO, SYNPO2, SYT1, SYT13, SYTL1, SYTL2, SYTL3, SYTL4, SYVN1, TAB1, TAF5, TAGLN, TARBP2, TAX1BP3, TBC1D4, TBXA2R, TCF21, TCF3,
TCF7L1, TCF7L2, TEK, TF, TGFB1, TGFB2, TGFB3, TGFBR1, TGFBR2, TGFBR3, THEMIS, THRA, THRB, TIAM1, TIE1, TJP1, TLN1, TLN2, TMED2, TNF, TNS2, TOB2, TP53, TRIB3, TRIM24,
TRPC6, TRPM7, TRPV5, TSC1, TSC2, TSG101, TSGA10, TSPAN7, TUBA1A, UBE2I, UBQLN2, UCHL1, USP7, USP8, UTRN, VAMP1, VANGL1, VANGL2, VASP, VAV2, VCL, VCP, VDR, VEGFA, VHL,
VIM, VPS28, VTN, VWF, WAS, WASF1, WDFY3, WDR12, WIF1, WIPF1, WLS, WNT1, WT1, WTIP, WWC1, WWP1, YES1, YWHAB, YWHAE, YWHAG, YWHAH, YWHAQ, ZEB2, ZFP36, ZHX1,
ZHX2, ZHX3, ZNF423, ZNF565, ZNF8, ZYX

Link: http://www.wikipathways.org/instance/WP2309_r82878
